# X-linked lymphoproliferative disease due to SH2D1A deficiency ORPHA:538931

Organism: Homo sapiens
Source: Enrichr library Orphanet Augmented 2021
Set type: genes associated with a disease
Resource: http://www.orphadata.org/

Genes (101):
ANTXRLP1, BIN2, CD2, CD247, CD28, CD3D, CD3E, CD3G, CD40LG, CD48, CD5, CD52, CD6, CD69, CD7, CD8B, CD96, CST7, CTLA4, CTSW, DOK2, FASLG, GBP5, GIMAP1, GIMAP5,
GIMAP7, GNLY, GPR171, GPR174, GRAP2, GZMA, GZMB, GZMH, GZMK, GZMM, ICOS, IL18RAP, IL2RB, IL2RG, ITK, JAML, KLRB1, LAT, LCK, LTB, NCR3, NKG7, NLRC3, P2RY10, PRF1,
PTPRC, PTPRCAP, PYHIN1, RHOH, SCML4, SELL, SEPTIN1, SH2D1A, SIRPG, SIT1, SLA2, SLAMF6, TAGAP, TBX21, THEMIS, TIGIT, TNFSF8, TRAC, TRAF3IP3, TRAT1, TRAV14DV4, TRAV16, TRAV17, TRAV19, TRAV2,
TRAV20, TRAV21, TRAV22, TRAV23DV6, TRAV25, TRAV29DV5, TRAV3, TRAV4, TRAV5, TRAV6, TRBC1, TRBC2, TRBV18, TRBV19, TRBV2, TRBV27, TRBV28, TRBV9, TRDC, TRDV1, TRGC2, TRGV10, TRGV2, UBASH3A, ZAP70,
ZNF831
